translation reinitiation
Escherichia coli K-12, Gene Ontology annotations

A gene-specific translational control mechanism where the small ribosomal subunit remains attached to the mRNA following termination of translation, then resumes scanning on the same mRNA molecule and initiates again at a downstream start site. Reinitiation depends on de novo recruitment of the ternary complex that is required to recognize the next AUG codon.

Identifier: GO:0002188
Parent terms: is a cytoplasmic translational initiation
Aspect: biological process
Evidence codes: IBA biological aspect of ancestor

Genes annotated directly (1):
- yciH (putative translation factor): involved in, IBA
